Organism: Canis lupus familiaris
Source: Gene Ontology annotations
Aspect: biological process
Evidence codes: IBA biological aspect of ancestor; IEA electronic annotation

Genes annotated directly (1):
- RAPSN (receptor associated protein of the synapse): involved in, IBA; IEA

GO term: positive regulation of neuromuscular synaptic transmission
Any process that activates or increases the frequency, rate or extent of neuromuscular synaptic transmission.
Identifier: GO:1900075
Parent terms: is a positive regulation of synaptic transmission; is a regulation of neuromuscular synaptic transmission
Regulates: positively regulates neuromuscular synaptic transmission
